Organism: Homo sapiens
Source: GenCC gene-disease validity submissions

Genes (1):
- WHRN (whirlin): moderate (autosomal recessive, Ambry Genetics); strong (autosomal recessive, Labcorp Genetics (formerly Invitae)) PMID:12833159 PMID:15841483; strong (autosomal recessive, PanelApp Australia) PMID:12833159 PMID:15841483

Disease: autosomal recessive nonsyndromic hearing loss 31
Identifier: MONDO:0011767
